Organism: Caenorhabditis elegans
Source: WormEnrichr library Anatomic Associations WormBase 2018
Set type: genes associated with an anatomical structure

Genes (18):
inx-3, egl-18, mrg-1, pes-1, unc-40, sun-1, sdz-36, ceh-43, ten-1, sdz-33, ref-1, cnd-1, mes-3, plp-1, elt-6, nhr-2, sdz-4, scc-1

Gene set: ABprpa(WBbt:0005915)
